Organism: Homo sapiens
Source: Enrichr library Rare Diseases GeneRIF ARCHS4 Predictions
Set type: genes associated with a disease
Resource: https://www.ncbi.nlm.nih.gov/gene/about-generif

Genes (200):
TPD52L2, SH3BP5L, BAG6, PDE4A, ATXN2L, MAPKAPK2, ISY1-RAB43, GAK, TWF2, PLEKHM2, TRIP10, WDR81, STK40, ATXN7L3, RECQL4, P4HB, PPP1R12C, FHOD1, STK11, SMG5, USF2, POM121, RNF40, PSMD3, OAZ1,
ARHGDIA, DHX37, TRAF7, BLTP2, RXRA, CLPTM1, RAB35, CDC34, LONP1, TRAPPC14, SDF4, ZNF646, RARA, CPTP, PBX2, ZNF865, CTDNEP1, SCAF1, XAB2, PRMT2IP, AP5B1, PRKCD, MAN2B1, GANAB, RAB1B,
ARHGEF2, CHERP, KDM5C, FURIN, ADAM15, ZNF787, AXIN1, CDC37, RAB5C, POLD1, PRKCSH, USP19, AKT1S1, FLII, CCDC9, STXBP2, ZNF768, NBEAL2, PIEZO1, TLN1, U2AF2, PES1, MYBBP1A, ANAPC2, ERF,
DHX34, RNH1, DNM2, ADRM1, SKIC2, OGDH, WDTC1, CLASRP, TMEM259, CLUH, KLF16, NCLN, AKT1, SZRD1, TFE3, CNOT3, WDR1, ELF4, NOP9, PKN1, PGAP6, AMDHD2, GRK6, TMEM63B, MAFG,
DDX54, HIRA, REXO1, IRAK1, SLC25A10, ZMYND15, PPIF, ARAF, CAMTA2, PTBP1, SLC38A10, INF2, ZNF710, INPPL1, BAX, MAP3K3, NEURL4, HGS, BSG, POLRMT, ACIN1, RANGAP1, TRIM28, PRRC2A, PPP6R1,
PACSIN2, ZDHHC5, SLC4A2, GCN1, DNASE1L1, ZNF628, TMEM250, DENND4B, IKBKG, INTS1, FBRS, EIF3B, VASP, GRN, CSNK1D, ABCD1, EIF4G1, CTDSP1, FBXW5, MGAT1, PHRF1, CSNK1G2, MED25, EHBP1L1, PNPLA6,
SBNO2, KIAA2013, CAPN15, NUCB1, APH1A, GPS1, ANXA11, NDOR1, MAP3K11, UBTD1, TKT, CARM1, STRN4, MOGS, ALDOA, PXN, CAPZB, RPS6KA4, GRINA, ESRRA, TAOK2, GGA3, SLC16A3, SH3BP1, DCAF15,
AP2A1, ZYX, GNB2, SF3A2, GAA, UPF1, MED15, OGFR, IMPDH1, ILRUN, NELFB, NADK, GATAD2A, GNAI2, TESK1, ARAP1, SEPTIN9, MYO9B, EFHD2, CLCN7, NACC1, MINK1, DUS1L, SART1, VARS1

Set: Glyceraldehyde-3-phosphate dehydrogenase deficiency
